Butaclamol
Homo sapiens, Probes & Drugs

Targets (27):
- BLM (BLM RecQ like helicase): biochemical pActivity 4.25
- DRD1 (dopamine receptor D1): antagonist; biochemical pActivity 7.5; cellular pActivity 8.37
- DRD2 (dopamine receptor D2): antagonist; biochemical pActivity 8.1; cellular pActivity 9.33
- DRD3 (dopamine receptor D3): antagonist; biochemical pActivity 7.35; cellular pActivity 8.8
- DRD4 (dopamine receptor D4): antagonist; biochemical pActivity 6.3
- DRD5 (dopamine receptor D5): antagonist; biochemical pActivity 7.6
- FTL (ferritin light chain): biochemical pActivity 4.72
- GLA (galactosidase alpha): biochemical pActivity 4.85
- GMNN (geminin DNA replication inhibitor): biochemical pActivity 4.6
- HPGD (15-hydroxyprostaglandin dehydrogenase): biochemical pActivity 4.4
- HTR1A (5-hydroxytryptamine receptor 1A): antagonist; biochemical pActivity 6.4
- HTR2A (5-hydroxytryptamine receptor 2A): antagonist; biochemical pActivity 8.6
- HTR7 (5-hydroxytryptamine receptor 7): antagonist; biochemical pActivity 7.25
- HTT (huntingtin): biochemical pActivity 4.6
- KDM4E (lysine demethylase 4E): biochemical pActivity 4.4
- KMT2A (lysine methyltransferase 2A): biochemical pActivity 5.4
- LMNA (lamin A/C): biochemical pActivity 4.65
- MCOLN3 (mucolipin TRP cation channel 3): cellular pActivity 5.4
- MEN1 (menin 1): biochemical pActivity 5.4
- MTOR (mechanistic target of rapamycin kinase): cellular pActivity 4.88
- NFO: biochemical pActivity 4.72
- NPSR1 (neuropeptide S receptor 1): biochemical pActivity 4.95
- PMP22 (peripheral myelin protein 22): biochemical pActivity 4.35
- RORC (RAR related orphan receptor C): biochemical pActivity 4.45
- SCN1A (sodium voltage-gated channel alpha subunit 1): biochemical pActivity 5.44
- SCN2A (sodium voltage-gated channel alpha subunit 2): biochemical pActivity 5.44
- SCN3A (sodium voltage-gated channel alpha subunit 3): biochemical pActivity 5.44
